# abnormal bony labyrinth

Organism: Mus musculus
Source: Mouse Genome Informatics, Mammalian Phenotype annotations of single-gene genotypes

any structural anomaly in the series of cavities (cochlea, vestibule, and semicircular canals) contained within the otic capsule of the petrous portion of the temporal bone; the bony labyrinth is filled with perilymph, in which the delicate, endolymph-filled membranous labyrinth is suspended

Genes whose perturbation gives this phenotype (9):
- Pax3 (paired box 3): Pax3<Sp>/Pax3<Sp> PMID:5912439
- Lama2 (laminin, alpha 2): Lama2<dy>/Lama2<dy> PMID:12126936
- Mafb (MAF bZIP transcription factor B): Mafb<kr>/Mafb<kr> PMID:14207033
- Igf1r (insulin-like growth factor I receptor): Igf1r<tm2.1Arge>/Igf1r<tm2.1Arge> PMID:22159122
- Lmx1a (LIM homeobox transcription factor 1 alpha): Lmx1a<dr>/Lmx1a<dr>
- Tub (TUB bipartite transcription factor): Tub<tub>/Tub<tub> PMID:7612867
- Tbx10 (T-box 10): Tbx10<Dc>/Tbx10<+> PMID:5297683
- Pou3f4 (POU domain, class 3, transcription factor 4): Pou3f4<tm1Cren>/Y PMID:10407036
- Ift56 (intraflagellar transport 56): Ift56<hop>/Ift56<hop> PMID:25340710

Further genes annotated to more specific terms (3):
Chd7, Tnfrsf11b, S1pr2

Identifier: MP:0004289
Synonyms: abnormal labyrinthus osseus; abnormal osseous labyrinth
Parent terms: is a abnormal inner ear morphology; is a abnormal temporal bone petrous part morphology
Child terms with annotated genes: otosclerosis (3)
